Organism: Homo sapiens
Source: Enrichr library Rummagene signatures
Set type: gene sets mined from supplementary tables of open-access papers
Resource: https://rummagene.com/

Labelled up (47):
ABL1, ACVRL1, ANXA1, ASNS, BAX, BCL2A1, BID, BRCA2, CASP7, CAV1, CCND1, CDH2, CDKN1B, COL6A1, DPP4, EIF4E, ESR1, ETS1, FN1, FOXM1, G6PD, GAPDH, HSPA1A, IRS1, MRE11,
MS4A1, NRAS, NRG1, PCNA, PEA15, PECAM1, PGR, PRDX1, PREX1, RAB11A, RAD51, SERPINE1, SMAD3, SMAD4, STK11, STMN1, WWTR1, XBP1, XRCC1, YAP1, YWHAB, YWHAZ

Set: PMC8432812-pone.0257084.s003.xlsx-Up And Down Regulated-UpInCluster2
Study: PMC8432812
